Organism: Danio rerio
Source: FishEnrichr library GO Biological Process GeneRIF
Set type: genes linked to the term through PubMed papers that mention both

Genes (13):
- atoh8 (atonal bHLH transcription factor 8)
- cxcl8a (C-X-C motif chemokine ligand 8a)
- cyp27b1 (cytochrome P450 family 27 subfamily B member 1)
- dre-mir-9-1 (microRNA 9-1)
- etsrp (ETS1-related protein)
- flt1 (fms related receptor tyrosine kinase 1)
- notch1a (notch receptor 1a)
- rspo1 (R-spondin 1)
- serpine1 (serpin peptidase inhibitor, clade E (nexin, plasminogen activator inhibitor type 1), member 1)
- vdra (vitamin D receptor a)
- vegfaa (vascular endothelial growth factor Aa)
- vegfc (vascular endothelial growth factor c)
- wnt16 (wingless-type MMTV integration site family, member 16)

Set: regulation of endothelial cell differentiation (GO:0045601)
